# NFYC

Organism: Homo sapiens
Source: miEAA, miRTarBase mature

microRNAs (3):
hsa-miR-155-5p, hsa-miR-221-3p, hsa-miR-33a-5p
